Miller-Dieker lissencephaly syndrome
Homo sapiens, Rat Genome Database disease ontology annotations

A syndrome characterized by classical lissencephaly and distinct facial features and has material basis in submicroscopic deletions of 17p13.3, including the LIS1 gene.

Identifier: DOID:0060469
Synonyms: chromosome 17p13.3 deletion syndrome; MDCR; MDLS; MDS; MDS chromosome 17p13.3 deletion syndrome; Miller-Dieker lissencephaly
Parent terms: is a lissencephaly; is a autosomal dominant disease; is a chromosomal deletion syndrome
Evidence codes: IAGP association of genotype and phenotype; ISS sequence or structural similarity

Genes annotated directly (2):
- MYO1C (myosin IC): IAGP from ClinVar PMID:25741868
- YWHAE (tyrosine 3-monooxygenase/tryptophan 5-monooxygenase activation protein epsilon): IAGP from ClinVar PMID:25741868; ISS from MouseDO

Genes annotated directly: ISS from MouseDO (4):
DPH1, PAFAH1B1, MNT, HIC1
